Set: 16822902-Table2
Species: Homo sapiens
Database: Harmonizome dataset GeneSigDB Published Gene Signatures
Study: PMID:16822902
Link: http://genesigdb.org/genesigdb/signaturedetail.jsp?signatureId=16822902-Table2
Set type: PubMedID
Association: gene-PubMedID associations by PubMedID of publication reporting gene signature
Measurement: association by data aggregation

Genes (17):
HRK, C6orf62, PTTG1, NDUFS5, COX7C, S1PR1, UBE2V1, PRDM4, BCL7A, RPS21, RPLP1, DDX52, DUSP6, RPS24, F2R, ATP5MJ, PDHA1
